PMC8425158-13046 2021 2088 MOESM3 ESM.xlsx-up-peak-geneId
Homo sapiens, Enrichr library Rummagene signatures

Study: PMC8425158
Set type: gene sets mined from supplementary tables of open-access papers
Resource: https://rummagene.com/

Labelled up (430):
KCTD7, PRB3, PIGQ, SLC7A1, CCDC159, AP1M1, PKD1, FAT4, MAGEA2, MSTO1, GLTPD2, CDC42BPG, FKBP3, MYT1, MAPK6, ZNF286A, FPGT, DENND1A, SIX5, GRB2, RC3H1, MECOM, ZBTB41, HIVEP2, SSC4D,
REX1BD, EN2, MXRA7, CNOT6, VWA1, GPT, GIGYF1, POM121C, ETS2, POM121B, USP51, ASCC3, SRGAP3, NEK2, CCDC32, RAP1GDS1, PARP4, GPHRA, FZD5, SGPP1, CDKN2A, ELF2, UBA5, UGP2, CCNG2,
MDN1, LRP4, EEIG1, MTERF2, VEGFC, OGA, GNAI2, ODAD1, PTGR2, GABARAPL1, SPCS3, CCDC71L, SMAD9, ZNF286B, HOMER2, CDKN2B, TRUB2, RABL2A, GLCE, GOSR2, TMX4, CACTIN, PWP2, FGD4, CRACDL,
ATAD2B, ZNF791, ABL2, CERT1, ANKRD40, VSTM4, WDFY2, TYW1B, GPRC5C, TCP11L2, MRPL46, CCHCR1, CENPE, POP4, BICC1, GON4L, TRPM7, TROAP, TSSK6, TBC1D16, RABL2B, APTX, GEM, SLC25A14, BMP2K,
HHAT, MAGEA10, KLHL29, LIN54, RFPL2, MRM1, TMEM88, KLC1, KDM7A, WDR27, EPM2A, NAA15, MAGEA9B, JCAD, ZNF484, SARDH, CCZ1B, TTC3, ENTPD6, APOL6, TNFRSF10B, NQO2, ADAMTSL4, PIGZ, PPP1R12B,
SCARF1, MICA, SAMD10, EPHB3, TNFRSF10D, KLF4, ANTKMT, HAPLN1, ZNF184, USP38, GABARAPL3, CYB5R4, SPATS2, PPP1R12C, CLHC1, SAPCD2, MAP1B, ELOVL5, RBMS3, TLL2, AFDN, TNFRSF10A, ZSWIM6, HLA-DMA, RBMX,
TYW1, STARD10, IGF2R, FBXO27, DOK7, ALKBH5, RFPL3, MAGEA2B, SAMD11, CCDC121, LRRN3, MGST2, TMEM50B, PKN3, PLEKHN1, ARHGAP31, ST3GAL1, SYDE2, CHDH, SEPTIN1, SPRED1, SCARB1, PIANP, SPG7, GXYLT2,
RHOH, USP34, WWOX, B3GLCT, MMRN2, FBXO46, OR4D1, BCL7C, THBS2, PRR3, SRSF1, ZNF12, TRMU, PCMTD1, HCFC2, ZFC3H1, CCDC88B, MICB, SLC4A2, MROH1, SH3BP5, MAGEA3, DSE, RFPL4A, RGS20,
PURG, ARL4A, LCA5L, GTF2IRD2, CDKL1, DRC3, PLXNA3, IFT46, TBX2, ANKRD23, TMED3, GNL1, CBS, TRAP1, G6PC3, PLCL2, FGD6, SOWAHA, IFIT2, INHBB, CHRNE, EXOC6B, HSD11B2, ZNF148, PRH2,
TMEM271, POM121, POLR1D, NPAT, KLHL28, HMGA2, BRSK1, MRPS25, CIITA, EMC6, ARSK, CBX5, TERT, TSHZ1, PRB4, SLC45A4, TIGD2, CCR10, ZNF248, NDST2, MSL2, AFG1L, TRIM23, RFPL1, YTHDC1,
STRBP, TMEM169, MYLIP, SETD5, ZBTB37, RUFY1, GALNT16, B4GALT6, TENT4B, ST3GAL5, CCDC186, ESPL1, B3GALNT1, ST8SIA5, EGLN3, TNFRSF10C, CDK19, EPOP, IFITM10, MNX1, MAGEA8, CTBP1, HS2ST1, SGCE, LSM12,
PRB2, TPM3, PRH1, CRYBG3, MAGEA12, CNTLN, VSIG2, DARS2, TOPORS, BMF, ZNF268, CXXC1, A1BG, ARMC5, DEAF1, TCAF1, SIRT7, TRIM25, SCNN1A, RIOK2, ZSCAN26, CDCA3, NOC3L, SUN1, RAB3GAP2,
ARID4B, AMMECR1, TRIP12, NEIL1, ANK1, ZBTB10, SAXO2, ATP13A3, NAT9, LOX, YY1AP1, ATXN7L3B, JPH3, GPR3, GPHRB, DCUN1D2, SLC25A21, AKAP13, DAZAP2, STARD5, F2R, PRKCH, M6PR, BEND3, IQCH,
MAGEA4, TRANK1, ZBED5, CCZ1, BLCAP, NAPEPLD, GPSM1, RPA3, RADIL, CEP126, AMIGO1, SLC25A12, CCDC92, RESF1, JAKMIP3, PSMF1, MAGEA1, YPEL5, WARS2, CPEB4, BRD2, CYTH2, ACOX1, HEY1, APBA3,
DCUN1D1, NSUN3, PTOV1, SLC35E4, RREB1, AAMDC, CCDC66, GFOD1, SLC9D1, ZBTB49, SHTN1, CDK5RAP2, PLCD4, STOX2, RFPL4AL1, EXPH5, SETD2, DGLUCY, GTF2IRD2B, CFLAR, ZDBF2, MCM8, MISFA, SUGP2, PHF12,
SCAI, NCS1, NSUN4, THOC3, EML2, PIP5K1A, ELF1, PIGG, ZNF518B, GPR63, SCRN3, MAGEA6, RNF130, RAB11FIP2, TNPO2, LRSAM1, MSANTD4, RBAK, BAX, LYST, CIAO3, TOR1AIP1, MAGEA11, HTR2B, TMEM168,
SMIM30, TXNDC12, KANK1, C5, UVSSA, TOP3A, LGI2, FAT1, PLK2, RBM19, ANKH, ARHGEF4, ZKSCAN1, HACD1, ASB7, PDCD4, SIRT2, ZNF638, EBP, SEMA3A, KIF5A, PIGC, BTD, FGF2, ARMCX6,
MAGEA9, PRB1, CYP2U1, BTBD8, ANKRD33B
